Disease: ZTTK syndrome
Species: Xenopus laevis
Database: Alliance of Genome Resources disease annotations
Description: A syndrome characterized by delayed psychomotor development and intellectual disability that has material basis in heterozygous mutation in the SON gene on chromosome 21q22.
Identifier: DOID:0060953
Synonyms: SON-RELATED CONDITION; Zhu-Tokita-Takenouchi-Kim syndrome; ZTTK MULTIPLE CONGENITAL ANOMALIES-MENTAL RETARDATION SYNDROME; ZTTKS
Parent terms: is a autosomal dominant disease; is a intellectual disability; is a syndrome; is a Musculoskeletal Abnormalities; is a Multiple Abnormalities; is a Psychomotor Disorders
Evidence codes: IEA electronic annotation

Associated genes (2):
- son.L (SON DNA binding protein L homeolog): implicated via orthology, IEA based on SON (Hsa)
- son.S (SON DNA binding protein S homeolog): implicated via orthology, IEA based on SON (Hsa)
